Alzheimer's Disease, Familial, 3, with Spastic Paraparesis and Apraxia
Rattus norvegicus, Rat Genome Database disease ontology annotations

Identifier: DOID:9003065
Synonyms: Alzheimer disease, familial, 3, with spastic paraparesis and apraxia
Parent terms: is a apraxia; is a Alzheimer's Disease, Familial, 3, with Spastic Paraparesis
Evidence codes: ISO sequence orthology

Genes annotated directly (2):
- Apoe (apolipoprotein E): ISO from CTD
- Psen1 (presenilin 1): ISO from CTD; ISO from ClinVar PMID:25741868
